Gene list: BHLHE40 MEL cell line mm9
Species: Mus musculus
Database: Enrichr library ENCODE TF ChIP-seq 2015
Set type: target genes near binding peaks of a transcription factor in ChIP experiments
Resource: http://genome.ucsc.edu/ENCODE/downloads.html

Genes (2000):
0610040F04Rik, 1110002L01Rik, 1110006O24Rik, 1110065P20Rik, 1500015A07Rik, 1600014C23Rik, 1600020E01Rik, 1700001L05Rik, 1700025G04Rik, 1700028I16Rik, 1700028K03Rik, 1700030A11Rik, 1700030K09Rik, 1700064M15Rik, 1700113A16Rik, 1810012K16Rik, 1810014B01Rik, 1810044D09Rik, 1810055G02Rik, 1810062G17Rik, 2010204K13Rik, 2210416O15Rik, 2310010J17Rik, 2310022B05Rik, 2310061I04Rik,
2410124H12Rik, 2700049A03Rik, 2810002D19Rik, 2810408I11Rik, 3110001I22RIK, 3300005D01Rik, 4732471J01Rik, 4831440E17Rik, 4930404I05Rik, 4930413G21Rik, 4930417O22Rik, 4930426L09Rik, 4930467K11Rik, 4930471M09Rik, 4930474N09Rik, 4930483J18Rik, 4930552P12Rik, 4930579F01Rik, 4930583K01Rik, 4931440P22Rik, 4933405D12Rik, 4933406C10Rik, 4933433G15Rik, 5033406O09Rik, 5430405H02Rik,
5730403I07Rik, 5730420D15Rik, 5730460C07Rik, 6030498E09Rik, 6430548M08Rik, 6530411M01Rik, 8430429K09Rik, 9330111N05Rik, 9430091E24Rik, 9530027J09Rik, A130010J15Rik, A330023F24Rik, A430005L14Rik, A530013C23Rik, A930007I19Rik, A930009A15Rik, A930017M01Rik, A930024E05Rik, AA987161, Aars1, Aatf, Abca2, Abcc10, Abcc4, Abcg4,
Abhd16a, Abhd2, Abi1, Abl2, Abracl, Acd, Acot2, Acox1, Acsf2, Acsl1, Acsm5, Acta2, Acvr1b, Acyp1, Adamts3, Adamtsl5, Adck5, Adgre4, Adh5, Adissp, Adnp, Aff1, Aff4, Afg2a, Afg2b,
Agk, Ago2, Ago3, Agpat5, Agtpbp1, Ahcyl2, AI118078, AI413582, AI462493, AI480653, AI506816, AI747448, Aif1, Aifm1, Aifm2, Aip, Airn, Akr1b1, Aldh1l2, Aldh3a2, Aldh9a1, Alg1, Alkbh5, Alkbh7, Alms1,
Alpl, Amdhd1, Amdhd2, Amer1, Amh, Amigo1, Anapc13, Ankra2, Ankrd10, Ankrd12, Ankrd2, Ankrd28, Ankrd52, Anxa11, Anxa5, Ap1g1, Apba3, Aplp2, Apobec3, Apobr, Appl2, Arfgef2, Arhgap1, Arhgap12, Arhgap17,
Arhgap26, Arhgap30, Arhgap35, Arhgap39, Arhgap45, Arhgef4, Arhgef9, Arid1b, Arl1, Arl14epl, Arl2, Arl4a, Arl5b, Arl8a, Arln, Armcx1, Armcx3, Arsa, Art1, Art4, Art5, Asah1, Asap3, Asb1, Asic4,
Asns, Aspscr1, Asxl2, Atat1, Atf1, Atf3, Atf4, Atf7ip, Atg10, Atg13, Atg2b, Atg3, Atl1, Atl2, Atosb, Atp11b, Atp2b1, Atp2c1, Atp5mc3, Atp5mk, Atp6ap2, Atp6v0a1, Atp6v0b, Atp6v0c, Atp6v0c-ps2,
Atp6v0d1, Atp6v0e, Atp6v1a, Atp6v1b2, Atp6v1c1, Atp6v1e1, Atp6v1e2, Atp6v1g2, Atp6v1h, Atp7a, Atpaf2, Atrx, Atxn2, Atxn3, Aurka, Avpi1, AW011738, AW549877, Azin1, B3gat3, B3gnt6, B930059L03Rik, B9d1, Babam2, Bach1,
Bag5, Bahcc1, Batf2, Bax, Baz1b, Bbc3, BC003965, BC025920, BC048644, BC068281, BC090627, Bcas2, Bcl2l11, Bex3, Bex4, Bfar, Bhlhe40, Bmerb1, Bmi1, Bmp2k, Bnip1, Bnip3, Bpgm, Bptf, Brd2,
Brd4, Brd7, Brpf1, Brpf3, Bsg, Btaf1, Btbd7, Btbd9, Btnl10, Bzw1, C030006K11Rik, C030037D09Rik, C130036L24Rik, C1qbp, C1qtnf6, C1rl, C330013E15Rik, C4bp-ps1, C630043F03Rik, C78339, Ca14, Ca9, Cacul1, Cacybp, Cahm,
Calm2, Calr, Calr3, Camk1d, Camk2g, Camkk1, Canx, Capg, Caprin2, Casc3, Catsperd, Cbarp, Cbl, Cbs, Cbx6, Cc2d1b, Ccdc126, Ccdc159, Ccdc22, Ccdc38, Ccdc63, Ccdc9b, Ccnd2, Ccnd3, Ccndbp1,
Ccng2, Ccnh, Ccno, Ccnyl1, Ccr7, Cd151, Cd164, Cd226, Cd24a, Cd320, Cd74, Cd81, Cd99l2, Cda, Cdc37l1, Cdc42ep3, Cdc42se2, Cdh15, Cdh24, Cdk20, Cdk4, Cdk5r1, Cdk5rap3, Cdk7, Cdkn1b,
Cebpb, Cecr2, Cenpo, Cenpp, Cep120, Cep43, Cep44, Cep57, Cep63, Cep70, Cep95, Cers1, Cers2, Cetn3, Cfap119, Cfap20, Cfi, Chac1, Chd1l, Chek1, Chid1, Chkb, Chlsn, Chmp1b2, Chst11,
Chtf8, Ciart, Cib1, Cimip2c, Cisd2, Cited2, Cited4, Cks2, Clcn2, Clcn3, Clcn6, Clcn7, Cldn34c1, Clec10a, Clic1, Clk3, Clk4, Cln3, Clock, Clpp, Cltc, Clybl, Cmas, Cmss1, Cmtm3,
Cmtm6, Cnbd2, Cnih4, Cnmd, Cnnm2, Cnot8, Cnppd1, Cnpy2, Cnpy3, Coa7, Coa8, Coil, Commd3, Commd7, Commd8, Comtd1, Cope, Coprs, Coq5, Coq8a, Coq8b, Coro1b, Coxfa4l2, Cpeb2, Cpne3,
Cpox, Cpq, Cpt1a, Crat, Crb1, Crb3, Crebrf, Creg1, Crisp1, Crlf3, Crppa, Cry2, Cryba4, Cryzl1, Cse1l, Csf2, Csk, Cst3, Cst7, Cstb, Cstdc2, Cstf1, Cstf2, Ctdsp1, Ctdspl,
Cth, Ctnna3, Ctsa, Ctsb, Ctsd, Ctse, Ctsl, Ctu2, Cuedc1, Cul5, Cuta, Cwc27, Cxcl5, Cxcr3, Cxxc1, Cyb561, Cyb5b, Cyp21a1, Cyp2u1, Cyp4f18, Cyrib, D17H6S53E, D8Ertd738e, D930020B18Rik, D930048N14Rik,
Dazap1, Dazap2, Dbf4, Dbp, Dcaf11, Dcaf4, Dcakd, Dclre1c, Ddn, Ddt, Ddx18, Ddx39a, Ddx3x, Ddx49, Ddx5, Ddx55, Dedd2, Defb19, Degs1, Dennd1c, Dennd6a, Depdc1b, Dgat2, Dhodh, Dhps,
Dhrs7, Hrh2, Dhx16, Dhx33, Dhx40, Diablo, Dip2b, Disp2, Dleu2, Dap3, Dll4, Dlx1, Dnaaf1, Dnajb11, Dnajc1, Dnajc13, Dnajc16, Dnase2a, Dnmt3b, Dnph1, Dock4, Dohh, Dolk, Dop1b, Dot1l,
Gpt, Dph1, Dpm2, Dpy19l3, Dqx1, Drc3, Drc7, Dsn1, Dtd1, Dtnbp1, Dtymk, Dus3l, Dusp1, Dusp2, Dusp28, Dusp7, Dvl2, Dynll1, Dynlt2b, Dyrk1a, E130018N17Rik, E130304I02Rik, E230016M11Rik, E2f1, E2f5,
Eaf1, Eda, Eea1, Eef1d, Eef2, Eef2k, Egln2, Ehf, Ehmt2, Eid1, Eif1, Eif1b, Eif2b5, Eif4a1, Eif4ebp1, Eif4ebp2, Eif4g1, Eif5a, Eif5a2, Eif6, Elovl1, Elovl3, Elovl5, Elp2, Emc1,
Emc10, Eme1, Eme2, Emilin2, Eml3, Eml4, Endod1, Eno1, Eno1b, Eno2, Enpp5, Entrep3, Hlf, Epb41l2, Epn1, Epn2, Epor, Eps15l1, Ercc6l, Ergic1, Erh, Erlin1, Ern1, Erv3, Erf,
Etfbkmt, Etohd2, Exosc7, Ext2, Extl2, Ezh1, Ezr, F2, Faah, Fads3, Faf1, Fahd1, Fam13b, Fam168b, Fam174c, Fam20b, Fam216a, Fam234b, Fam50a, Fam76b, Fam78a, Fam91a1, Fancb, Fars2, Fastkd3,
Fbf1, Fbxl20, Fbxo10, Fbxo16, Fbxo3, Fbxo30, Fbxo33, Fbxo8, Fcrl1, Fdx2, Fdxr, Fem1b, Fer, Ferry3, Fkbp1a, Fkbp4, Flcn, Fli1, Flicr, Flii, Flot1, Fn3k, Fndc5, Fnip1, Focad,
Fosb, Foxn2, Foxo3, Foxred2, Frmd6, Ftl1, Fubp3, Fut7, Fv1, Fyb1, Gaa, Gabbr1, Gadd45a, Gadd45b, Gadd45g, Gal3st2b, Galk1, Galr3, Gamt, Gapdh, Garin2, Garin5a, Gask1b, Gata1, Gata3un,
Gba2, Gbp7, Gcat, Gch1, Gdf1, Gdf3, Gdf9, Gdpd5, Gdpgp1, Gemin7, Get3, Get4, Gga2, Ggn, Ggnbp1, Galt, Ggta1, Gid4, Gigyf2, Gipr, Gk, Gla, Glmp, Glo1, Glrx2, Gltpd2,
Glyctk, Glyr1, Gm10069, Gm10432, Gm10494, Gm11696, Gm12359, Gm13032, Gm13363, Gm14207, Gm15408, Gm15417, Gm15708, Gm15850, Gm16062, Gm16853, Gm16894, Gm17801, Gm2061, Gm20753, Gm2093, Gm4532, Gm4925, Gm5420, Gm5547,
Gm6329, Gm6644, Gm7854, Gmeb1, Gmfb, Gna13, Gnb1, Gnl1, Gnl3, Gnptab, Gnptg, Gns, Gpalpp1, Gpkow, Gpn3, Gpr146, Gpr180, Gpr34, Grm6, Grpel2, Gse1, Gskip, Gsn, Gss, Gstm1,
Gtf2f1, Gtf2h1, Gtf2h5, Gtf2ird1, Gtf2ird2, Gtpbp1, Gucd1, Gsr, Gypc, H2-D1, H2-DMa, H2-L, H2-M3, H2az1, Hacd1, Hacd3, Hacl2, Hagh, Hapstr1, Harbi1, Hat1, Havcr2, Hbp1, Hbq1b, Hcfc1r1,
Hcfc2, Hdac2, Hdac5, Hdac6, Hdgf, Hectd4, Helq, Hes1, Hexa, Hey1, Hgh1, Hic2, Hid1, Hif1a, Hk2, Hlx, Hmg20b, Hmga1, Hmga1b, Hmga2-ps1, Hmgn2, Hnmt, Hnrnph2, Hnrnpk, Hnrnpm,
Hoga1, Hook2, Hps3, Hps5, Hs1bp3, Hsd17b11, Hsdl1, Hsf2, Hsp90ab1, Hspa4, Hspbap1, Hsph1, Hyls1, I730030J21Rik, Iba57, Icam2, Icam5, Idnk, Idua, Ier3, Ifnar1, Ifrd2, Igf1r, Igf2r, Igfbp4,
Il1r1, Il1r2, Il27ra, Il3ra, Il4, Il6ra, Il6st, Il9r, Ilf3, Ilkap, Ilrun, Immt, Impdh1, Ing5, Ino80, Insig1, Ip6k1, Ipo4, Irak1bp1, Irgc, Isca1, Itch, Itga4, Itm2a, Itpr3,
Itprid2, Itsn1, Izumo4, Jade1, Jade2, Jagn1, Jarid2, Jhy, Jmy, Jpx, Jtb, Kansl1l, Kantr, Kat14, Kat2b, Kat5, Kat6a, Kat6b, Kbtbd2, Elk1, Kcnn4, Kctd20, Kctd5, Kctd6, Kdm2a,
Kdm3b, Kdm4b, Rbp2, Kdm5c, Kdsr, Khdrbs1, Khk, Kidins220, Kif17, Kif21b, Kifc1, Klc4, Klf10, Klf11, Klf16, Klhdc3, Klhl2, Klhl42, Klhl8, Klra1, Kmt2c, Krtap8-1, Kyat1, L3mbtl2, Lactb2,
Lama5, Lamc1, Lamp1, Lamtor1, Lamtor5, Lap3, Laptm5, Larp1, Larp1b, Lats2, Lbr, Lcmt2, Lcorl, Lcp2, Lct, Ldlrap1, Lemd2, Leprotl1, Lgals1, Lgals8, Lgr4, Lin54, Lipe, Lipt1, Lmbr1l,
Lmbrd1, Lockd, Lonp1, Lpcat1, Lpin2, Lrig2, Lrmda, Lrp4, Lrpprc, Lrrc1, Lrrc10, Lrrc10b, Lrrc3, Lrrc39, Lrrc58, Lrrc59, Lrrc73, Lrrn3, Lsm14b, Lss, Lst1, Ltap1, Ltb, Ltbr, Ly6g6f,
Ly96, Lyrm4, Lzts2, Macrod1, Maff, Mafk, Bap1, Magt1, Man2b1, Manbal, Map1s, Map2k3, Map2k3os, Map4k3, Map4k5, Map7, Mapk6, Mapk8, Mapkapk3, MARC2, Marchf8, Marchf9, Marcksl1, Marf1, Marveld3,
Mat2b, Matr3, Mblac1, Lpcat4, Mbtd1, Mbtps2, Mccc1, Mccc1os, Mccc2, Mcoln1, Mcph1, Mcrip2, Me2, Mea1, Med13l, Med17, Med4, Mef2a, Meiob, Memo1, Mepce, Mettl14, Mettl21a, Mettl27, Mettl5,
Mettl6, Mex3d, Mfsd1, Mga, Mgarp, Mgrn1, Mical3, Micall1, Micos10, Micos13, Micu1, Midn, Mief2, Mien1, Miip, Mims1, Mir145a, Mir148a, Mir1900, Mir1955, Mir3068, Mir3082, Mir3091, MIR3096, Mir3100,
Mir484, Mir499, Mir5100, Mir5122, Mir5129, Mir5134, Mir5135, Mir713, Mirt1, Mllt1, Mllt3, Mllt6, Mlx, Mmp11, Mmp17, Mmp27, Mnt, Mob3a, Mgat1, Morc2a, Morf4l2, Mospd1, Mospd2, Mospd3, Pfn2,
Mphosph9, Mplkip, Mpp3, Mpst, Mpv17, Mpzl2, Mrpl2, Mrpl23, Mrpl27, Mrpl28, Mrpl36, Mrpl54, Mrps18c, Mrps34, Mrtfa, Mrto4, Mms19, Msantd2, Msi2, Mt1, Mt2, Mterf1b, Mthfr, Mtmr12, Mtmr14,
Mtmr3, Mtres1, Mtrfr, Mtrr, Mttp, Mtx3, Mx2, Mxd3, Mycbp, Mydgf, Myl12a, Mylip, Myo1c, Myo9a, N4bp3, Naa30, Naa40, Naa50, Naf1, Nagk, Nampt, Nanp, Napa, Narf, Nat10,
Natd1, Nbn, Nckap1, Nckap5l, Ndel1, Ndfip1, Ndrg1, Ndst2, Ndst3, Ndufa1, Ndufa7, Ndufaf4, Ndufv2, Neat1, Nek2, Nek6, Nelfb, Neu1, Neurl1b, Neurl2, Neurl3, Neurog2, Nf1, Nfam1, Nfatc3,
Nfe2l2, Nfix, Nfkb2, Nfkbie, Nfkbil1, Nfx1, Ninj1, Nkapl, Nmd3, Nme3, Nme4, Nmnat3, Nnt, Noc3l, Noct, Nol8, Nop2, Nop53, Nopchap1, Npcd, Nptn, Nr1d1, Nr1d2, Nr5a2, Nr6a1,
Nrbf2, Nrm, Nsf, Nsmce2, Nsun6, Nt5c, Nt5dc3, Ntf5, Ntmt1, Ntn3, Ntpcr, Nubp2, Nucleolin, Nudt19, Nudt6, Nudt9, Nufip1, Numa1, Nup188, Nup205, Nup35, Nup50, Nup88, Nup98, Nutf2,
Nutf2-ps1, Nxpe4, Obi1, Ocrl, Ogdhl, Ogt, Or10j3b, Id3, Or2y3, Or4e2, Orai2, Ormdl3, Osbp2, Osbpl1a, Oser1, Otud6b, Otud7b, Oxsr1, P2rx4, Pacs1, Padi3, Pak1ip1, Pak4, Pan3, Pard6a,
Pard6b, Parl, Parp1, Parp4, Parp6, Parvb, Patz1, Pbld1, Pbrm1, Pbx2, Pcbp1, Pcdh20, Pced1a, Pcx, Pcyox1l, Pdcd11, Pdcd2, Pdcd4, Pdcd6ip, Pde4a, Pde6a, Pdhb, Pdk1, Pdp2, Pdpr,
Pdss1, Pdxk, Pdxk-ps, Pepd, Per1, Per2, Pes1, Pet117, Pex13, Pex14, Pex39, Pex6, Pf4, Pfkm, Pfn1, Pgk1, Pgm2l1, Phactr3, Phb1, Phc1, Phc3, Pheta2, Phf7, Phgdh, Phlpp1,
Phospho1, Pi16, Pi4k2a, Pias2, Pias4, Picalm, Piezo1, Pigq, Pigz, Pik3ip1, Pik3r3, Pik3r5, Pim1, Pip4p1, Pip4p2, Pip5k1c, Pitx3, Pja2, Pkd2l2, Pkm, Pkn1, Pkn2, Pkp2, Pla2g10, Pla2g10os,
Pla2g12a, Pla2g15, Plat, Pld6, Plec, Plekha4, Plekhg3, Plgrkt, Plin3, Plpbp, Plpp1, Plscr5, Pmm1, Poglut1, Poglut3, Pola2, Polh, Polr2g, Polr2l, Polr3a, Polr3c, Pou2f1, Ppara, Ppargc1b, Ppia,
Ppm1a, Ppp1r14a, Ppp1r14b, Ppp1r15a, Ppp1r18, Ppp1r1b, Ppp1r37, Ppp1r3f, Ppp1r9b, Ppp2r2a, Ppp2r5c, Ppp4r1l-ps, Ppt2, Prdm4, Prdm9, Prdx5, Prdx6, Prelid1, Prelid2, Prelid3a, Prep, Prg4, Prkce, Prkd3, Prmt2ip,
Prorsd1, Prpf3, Prpsap1, Prr3, Prrc2c, Prrg1, Prss41, Prss50, Prxl2a, Prxl2c, Psg16, Psmb1, Psmb8, Psme3, Pten, Ptges3, Ptma, Ptms, Ptov1, Ptp4a1, Ptpa, Ptpn2, Ptprcap, Ptprs, Ptpru,
Ptprv, Ptrhd1, Pus10, Pus7, Qki, Qrich1, Qser1, Qsox2, Qtrt1, Rab10os, Rab20, Rab21, Rab22a, Rab24, Rab25, Rab31, Rab34, Rab35, Rab3gap2, Rab3il1, Rab4a, Rab5a, Rab5if, Rab9, Rabep1,
Rabepk, Rabgap1l, Rabgef1, Rad50, Rad51ap1, Rad51b, Rad9a, Ralb, Ralbp1, Ralgds, Ramp1, Rap1gds1, Rap2c, Rara, Rasa2, Rasal1, Rasgrp4, Rasip1, Rassf3, Rassf5, Rb1, Rbbp4, Rbbp6, Rbck1, Rbks,
Rbm11, Rbm15b, Rbm38, Rcan3, Rcbtb1, Rchy1, Rcl1, Relb, Rem2, Renbp, Rest, Retreg2, Rev1, Rftn1, Rfx5, Rgp1, Rhebl1, Rhoa, Rhobtb2, Rhog, Rhoq, Rhpn2, Ric1, Ripk3, Ripor3,
Ripply1, Rmc1, Rmi1, Rmnd5a, Rmnd5b, Rnasek, Rnasel, Rnf113a1, Rnf115, Rnf130, Rnf138, Rnf146, Rnf166, Rnf17, Rnf185, Rnf227, Rnf34, Rnf40, Rnf41, Rnft2, Rnmt, Rom1, Rpa1, Rpain, Rpl10a,
Rpl14, Rpl34, Rpl34-ps1, Rpl35, Rpl36, Rplp1, Rpp21, Rps11, Rps20, Rps21, Rps26, Rps28, Rps6ka2, Rps6ka4, Rragc, Rrbp1, Rrn3, Rsad1, Rtf2, Rtn4, Rtp4, Rufy1, Rusc2, S100a11, S100a6,
Sack1g, Sae1, Samd1, Samhd1, Samsn1, Sapcd1, Sars1, Sbf2, Sbno1, Scaf11, Scaf8, Scamp3, Scand1, Scap, Scd4, Sco2, Scpep1, Sdad1, Sdc3, Sec14l2, Sec14l5, Sec24a, Sec62, Selenbp1, Selenoh,
Selenow, Selplg, Sema6b, Senp1, Senp3, Senp5, Senp8, Sephs2, Septin11, Septin8, Serac1, Serbp1, Serf2, Serpinb9b, Sertad2, Setd1a, Setd6, Setx, Sf3b4, Sfmbt1, Sfswap, Sgo1, Sgpp1, Sgsh, Sgta,
Sh3tc2, Shcbp1l, Shkbp1, Shmt1, Shroom1, Siglech, Sik1, Sik3, Sil1, Sirt1, Siva1, Six2, Slamf9, Slc16a1, Slc16a13, Slc17a4, Slc17a5, Slc18a1, Slc18a2, Rfc1, Slc22a23, Slc22a3, Slc22a4, Slc25a1, Slc25a14,
Slc25a15, Slc25a23, Slc25a26, Slc25a33, Slc25a36, Slc25a37, Slc25a39, Slc25a4, Slc25a40, Slc25a46, Slc25a51, Slc26a11, Slc2a3, Slc2a6, Slc30a10, Slc30a5, Slc30a7, Slc34a3, Slc35a5, Slc35b4, Slc35f5, Slc35h1, Slc36a1, Slc37a2, Slc37a3,
Slc38a2, Slc38a6, Slc39a11, Slc39a6, Slc39a9, Slc41a1, Slc43a1, Slc49a4, Slc52a3, Slc60a2-ps2, Slc61a1, Slc68a1, Slc6a9, Slc75a1, Slc7a1, Slc7a3, Slc7a5, Slc9a1, Slco4c1, Slf2, Slfn14, Slmap, Smad5, Smad7, Smagp, Smarce1,
Smcr8, Smg1, Smg6, Smim14, Smim8, Smyd3, Smyd4, Snapc4, Snapin, Snhg15, Snn, Snora70, Snrk, Snrnp35, Sntb2, Snx1, Snx2, Snx8, Snx9, Soat1, Socs2, Socs5, Sod2, Sord, Sos1,
Spast, Spcs3, Spg11, Spg21, Sphk1, Spi1, Spmap2, Spmip4, Spns2, Spns3, Spop, Sppl3, Spred3, Spring1, Spry4, Spryd3, Spsb2, Spsb3, Srd5a3, Srek1ip1, Srfbp1, Srr, St3gal5, St6galnac3, St7,
St8sia4, Stam, Stamos, Stard4, Stat5b, Stat6, Stc2, Steep1, Stk10, Stk17b, Stk26, Stk40, Stmn1, Stub1, Stx18, Stx1a, Stx4a, Stx6, Styx, Sub1, Sugct, Sugt1, Sumf1, Sumo1, Supt16,
Surf1, Surf2, Susd6, Suv39h2, Sv2a, Syap1, Syce2, Syde2, Synj1, Synrg, Sypl1, Syt14, Tada1, Tada2a, Taf2, Taf4b, Taf6l, Taf8, Tagap1, Tapbp, Tatdn2, Tbc1d13, Tbc1d15, Tbc1d20, Tbc1d22b,
Tbc1d24, Tbc1d25, Tbc1d5, Tbcc, Tbccd1, Tbcel, Tbk1, Tbkbp1, Tbl1x, Tbl1xr1, Tbl2, Tbl3, Tcam1, Tceal8, Tceal9, Tcf3, Tcn2, Tcof1, Tcp11l2, Tcta, Tdrd5, Tdrd9, Tedc2, Tef, Telo2,
Ten1, Tesk2, Tesmin, Tex10, Tex264, Tfap4, Tfe3, Tfeb, Tfr2, Tgif1, Tgoln1, Tgoln2, Tha1, Thap6, Thoc6, Thra, Thumpd2, Tigar, Tigd5, Timm22, Timm9, Tiparp, Tle1, Tle3, Tle4,
Tle5, Tle6, Tmc6, Tmc8, Tmed2, Tmed8, Tmem100, Tmem123, Tmem126a, Tmem126b, Tmem131l, Tmem134, Tmem147, Tmem185b, Tmem19, Tmem192, Tmem205, Tmem217, Tmem25, Tmem33, Tmem38b, Tmem42, Tmem50b, Tmem82, Tmem86a,
Tmem86b, Tmem95, Tmem97, Tmod3, Tmprss9, Tmub1, Tnf, Tnfaip3, Tnfrsf10b, Tnfrsf1a, Tnik, Tnip3, Tnk2, Tnks, Tnpo1, Tnpo2, Tnrc6c, Tom1l2, Tomm20, Tomm6, Tomm6os, Tomt, Top3a, Topors, Tor1aip1,
Tor1aip2, Tpi1, Tpp1, Tpp2, Traf3ip2os1, Traf5, Trappc10, Trappc5, Trappc8, Treml2, Trerf1, Trim12c, Trim25, Trim26, Trim3, Trim32, Trim44, Trim65, Trim8, Triobp, Trmt10a, Trmt11, Trmt112, Trmt2b, Trmt5,
Trnp1, Trp53cor1, Trp53inp1, Trpm7, Tsc1, Tsn, Tspan13, Tspan4, Tspo2, Tspyl1, Tspyl2, Tspyl3, Tsr3, Tst, Ttc17, Ttc39a, Ttc39b, Ttll1, Ttll4, Tubb5, Tug1, Tulp4, Twsg1, Txk, Tzmp1,
U05342, U2surp, Uap1l1, Ubald1, Ubap2l, Ubb, Ube2b, Ube2d-ps, Ube2e3, Ube2g1, Ube2i, Ube2l6, Ube2q1, Ube2q2, Ube4b, Ubn1, Ubr5, Ubtd1, Ubtd2, Ubxn11, Ubxn4, Ubxn6, Ugcg, Ugt1a6a, Ugt1a6b,
Unc13a, Unc93b1, Unkl, Uqcc2, Uqcc5, Uqcc6, Uqcrq, Urgcp, Uri1, Usf1, Usp12, Usp28, Usp31, Usp33, Usp36, Usp4, Usp49, Usp53, Usp6nl, Usp9x, Utp14a, Utp15, Utp18, Utp23, Utp4,
Uvrag, Vac14, Vapa, Vapb, Vars1, Vash2, Vat1, Vcf2, Vdac2, Vegfa, Vegfb, Vgf, Vma21, Vps11, Vps16, Vps26a, Vps26c, Vps33a, Vps37b, Vps8, Vsir, Vti1b, Wapl, Washc1, Washc2,
Washc4, Washc5, Wdr26, Wdr38, Wdr4, Wdr70, Wdr81, Wee1, Wipf2, Wnk4, Wsb1, Wtap, Wwp2, Xkr9, Xpo1, Xpo5, Xpot, Xrcc3, Ydjc, Yeats2, Ypel1, Ypel2, Ypel5, Yrdc, Ywhaq,
Yy1, Zbed6, Zbtb11, Zbtb11os1, Zbtb12, Zbtb21, Zbtb42, Zbtb7a, Zbtb7b, Zbtb8os, Zbtb9, Zc2hc1c, Zc3h11a, Zc3h8, Zcwpw1, Zdhhc14, Zdhhc2, Zdhhc23, Zdhhc3, Zdhhc8, Zeb2, Zer1, Zfand3, Zfat, Zfp213,
Zfp217, Zfp219, Zfp263, Zfp275, Zfp277, Zfp292, Zfp30, Zfp367, Zfp36l2, Zfp39, Zfp40, Zfp408, Zfp507, Zfp526, Zfp54, Zfp553, Zfp608, Zfp609, Zfp62, Zfp623, Zfp652os, Zfp655, Zfp729a, Zfp740, Zfp747,
Zfp764, Zfp81, Zfp821, Zfp87, Zfp91, Zfp933, Zfp942, Zfp943, Zfp951, Zfr2, Zfyve21, Zfyve26, Zic5, Zkscan14, Zmynd19, Znhit6, Znrf2, Znrf3, Zpbp, Zranb2, Zrsr2, Zswim8, Zzz3
